Tspan31
Mus musculus, miEAA, miRTarBase mature

microRNAs (9):
- mmu-miR-1199-5p
- mmu-miR-298-5p
- mmu-miR-34b-5p
- mmu-miR-363-5p
- mmu-miR-425-5p
- mmu-miR-466i-3p
- mmu-miR-709
- mmu-miR-876-5p
- mmu-miR-9-5p
